Phenotype: enhanced social recognition
Species: Mus musculus
Database: Mouse Genome Informatics, Mammalian Phenotype annotations of single-gene genotypes
Description: increase in the ability of an individual to recognize another individual of the same species during repeated encounters
Identifier: MP:0021113
Synonyms: increased social memory retention
Parent terms: is a abnormal social recognition

Genes whose perturbation gives this phenotype (1):
- Frrs1l (ferric-chelate reductase 1 like): Frrs1l<tm1.1(FRRS1L)Jchoi>/Frrs1l<+> PMID:39753649
